# Signaling by NTRK3 (TRKC)

Organism: Rattus norvegicus
Source: Reactome, Enrichment Map gene sets
Note: members projected from human orthologs

Genes (4):
- Ntf3 (neurotrophin 3)
- Ntrk3 (neurotrophic receptor tyrosine kinase 3)
- Plcg1 (phospholipase C, gamma 1)
- Src (SRC proto-oncogene, non-receptor tyrosine kinase)

Identifier: R-RNO-9034015.1
